Organism: Homo sapiens
Source: ChEA3, Enrichr query co-occurrence library
Content: the 300 genes that most often appear with the factor in gene lists submitted for enrichment analysis

Co-occurring genes (296):
DLX3, AURKB, MSX2, NCOA3, FOS, PTP4A3, EGR1, DLX2, BHLHE40, CELSR1, HOOK2, GATA2, TINAGL1, COL1A1, TFAP2A, PXDN, ATF3, GATA3, GDF15, HOXC13, OSER1, SIM2, BMP7, BMP4, FOXC1,
PAX6, DLEC1, LMX1B, IGFBP3, CHD6, PITX1, WNT6, MECOM, PITX2, CDKN1C, FOXA1, NR2F1, HHAT, CPA4, CYP1B1, LHX2, NR2F2, JUN, TESC, GLI2, PPARG, NGFR, DLX1, KLF4, CACNA1A,
CDKN1A, ELF3, LEF1, MAFB, CEBPA, ALDH1A3, EFNA2, SLC6A2, MELTF, HOXB9, BARX1, GATD3, NFATC1, NR5A2, MSX1, FZD9, GATA6, CXCL10, FGFR1, RUNX3, FGFR3, TBX3, ONECUT2, ZIC2, EGR3,
GFI1, LGALS12, EGR2, SOX9, RUNX1, SHOX2, HOOK1, CXCR4, VSIG2, DLX5, C1QTNF1, PGF, HOXC4, KAZALD1, GBX2, ID1, ETV4, TWIST1, ADM, CSTB, TBX2, IRX5, UNC5B, CRABP2, CYP26B1,
SMAD6, ESPN, GATA4, PAX2, TFAP2C, NPPC, THBS1, PRKCSH, CHEK2, MNX1, MYB, LOXL2, TBX4, EN1, MLXIPL, ID3, BCL11B, PCDH1, NR5A1, NFIA, ID4, COL2A1, HEY2, CYP26A1, ESR1,
HAND1, BCL6, CCND1, PAX9, SOX4, SLC7A8, CADPS2, SIX1, OVOL1, FZD2, ID2, CACNA1G, FOXQ1, LGALSL, FOXD3, HOXD10, HEY1, HES2, CRLF1, HMGA2, EPAS1, PLPPR3, ALX4, NFATC2, FGFR2,
IGF2, PTGS2, GAD1, HOXD11, TRPM2, BARX2, MRC2, LRIG1, OTX1, NPRL3, PTPRU, WT1, STC2, CDKN2A, PDGFRA, ZBTB16, BAMBI, MMP9, CCN1, S100G, EGFR, IGFBP5, ZFHX3, SOCS3, CXXC1,
HOXA10, MLF2, NR4A1, IGF2BP1, HOXB13, SOX2, FOXC2, DDIT4, HOXC6, FOSL1, CADM1, SGK1, LHX1, FOXD1, TGFBI, KIF26B, NR4A2, MRTFA, ESRP1, HAND2, NOTUM, CCN2, SERPINB8, LPAR1, ATOH8,
FOSB, EGLN3, KLF5, HOXB7, VCAN, TBX1, POLR2D, BCL3, TGFBR3, EBF1, FOXF2, SIX2, ASS1, MEIS1, GPRC5C, FN1, IRS1, DUSP4, HOXB3, IRX3, BIRC5, COCH, HOXA7, ERBB3, FADS1,
CEBPD, BTG2, GRHL3, COL13A1, POU4F1, FBN2, IGFBP2, RET, MAF, PAPLN, SNAI1, PAX7, CASZ1, DLX6, PRDM1, ITGB4, HOXB8, KRT19, SPHK1, KRT18, FOSL2, HOXA13, ATP2A3, HOXB6, NTRK2,
GAS1, HOXC10, WNT10A, HECA, FLT1, SEMA3F, NXPH4, KCNMA1, ARID3A, CA2, WNT11, FOXO3, SP6, GRHL2, RUNX2, DUSP12, FANCA, GPRC5A, MEIS2, PDK4, HOXA9, RGMA, SFRP1, NOG, SATB2,
ABCA1, NFIB, DHRS3, VGF, PXMP2, WNT5A, FOXO1, ASIC2, PKN1, EOMES, KCNH4, AKAP12, COL6A1, TLE2, DUSP6, CLDN7, GSC, NDRG2, PROX1, ALDH1A2, SDC1

Transcription factor: DLX4 (distal-less homeobox 4)
